# GO0097114 n methyl d aspartate receptor clustering

Organism: Mus musculus
Source: miEAA, miRWalk GO mature

microRNAs (4):
- mmu-miR-136-5p
- mmu-miR-30e-5p
- mmu-miR-340-5p
- mmu-miR-758-3p
